Term: campomelic dysplasia
Species: Homo sapiens
Database: DISEASES (Jensen lab), knowledge channel; confidence from 1 to 5
Description: An osteochondrodysplasia that has material basis in heterozygous mutation in the SOX9 gene on chromosome 17q24 and that is characterized by congenital shortness and bowing of long tubular bones, especially in the lower extremities, as well as by hypoplastic scapulae, narrow iliac wings, and nonmineralized thoracic pedicles.
Identifier: DOID:0050463
Synonyms: campomelic dwarfism; campomelic dysplasias; campomelic syndrome; campomelic syndromes; camptomelic dysplasia; CMD1
Parent terms: is a autosomal dominant disease; is a osteochondrodysplasia; is a Musculoskeletal Abnormalities

Genes annotated directly (1):
- SOX9 (SRY-box transcription factor 9): confidence 5, MedlinePlus
